TNIP1
Homo sapiens, miEAA, miRTarBase mature

microRNAs (12):
hsa-miR-1277-5p, hsa-miR-181a-5p, hsa-miR-190a-3p, hsa-miR-19a-3p, hsa-miR-19b-3p, hsa-miR-221-3p, hsa-miR-324-3p, hsa-miR-5011-5p, hsa-miR-517a-3p, hsa-miR-582-3p, hsa-miR-625-3p, hsa-miR-885-5p
